Generalized Arterial Calcification of Infancy, 2
Homo sapiens, Rat Genome Database disease ontology annotations

Identifier: DOID:9000524
Synonyms: GACI2
Parent terms: is a arterial calcification of infancy
Evidence codes: IAGP association of genotype and phenotype

Genes annotated directly (1):
- ABCC6 (ATP binding cassette subfamily C member 6): IAGP from ClinVar; IAGP from OMIM; IAGP from ClinVar PMID:10811882; 24 more
